GO term: thiamine pyrophosphate binding
Species: Candida albicans SC5314
Database: Gene Ontology annotations
Description: Binding to thiamine pyrophosphate, the diphosphoric ester of thiamine. Acts as a coenzyme of several (de)carboxylases, transketolases, and alpha-oxoacid dehydrogenases.
Identifier: GO:0030976
Synonyms: aneurine pyrophosphate binding; cocarboxylase binding; diphosphothiamin binding; thiamin pyrophosphate binding; TPP binding
Parent terms: is a vitamin binding; is a anion binding; is a cation binding; is a quaternary ammonium group binding; is a heterocyclic compound binding; is a sulfur compound binding
Aspect: molecular function
Evidence codes: IEA electronic annotation

Genes annotated directly: enables, IEA (5):
KGD1, PDC11, ARO10, ILV2, PDC12
